spinocerebellar ataxia 4
Drosophila melanogaster, Alliance of Genome Resources disease annotations

An autosomal dominant cerebellar ataxia that is characterized by progressive ataxia, dysarthria and peripheral neuropathy that has material basis in heterozygous trinucleotide repeat expansion (GGCn) in the ZFHX3 gene on chromosome 16q22.

Identifier: DOID:0050957
Synonyms: SCA4; spinocerebellar ataxia, autosomal dominant, with sensory axonal neuropathy; spinocerebellar ataxia type 4
Parent terms: is a autosomal dominant cerebellar ataxia
Evidence codes: IEA electronic annotation

Associated genes (1):
- zfh2 (Zn finger homeodomain 2): implicated, CEA (P{TRiP.HMC03043}unspecified) PMID:38508705 | implicated via orthology, IEA based on ZFHX3 (Hsa)
